Organism: Homo sapiens
Source: Harmonizome dataset CCLE Cell Line Gene CNV Profiles
Set type: cell line
Association: gene-cell line associations by copy number variation of gene across cell lines
Measurement: copy number variation by microarray

High copy number (5):
- RGPD4-DT (RGPD4 divergent transcript)
- DOC2B (double C2 domain beta)
- GOLGA6L6 (golgin A6 family like 6 (gene/pseudogene))
- GOLGA8CP (golgin A8 family member C, pseudogene)
- HERC2P3 (HERC2 pseudogene 3)

Low copy number (27):
- GLS (glutaminase)
- BCAS1 (brain enriched myelin associated protein 1)
- CHN2 (chimerin 2)
- DAOA-AS1 (DAOA antisense RNA 1)
- DAOA (D-amino acid oxidase activator)
- PCDH11Y (protocadherin 11 Y-linked)
- SHF (Src homology 2 domain containing F)
- ARL6IP1 (ARL6 interacting reticulophagy regulator 1)
- SDK1 (sidekick cell adhesion molecule 1)
- RPS15A (ribosomal protein S15a)
- KRTAP2-3 (keratin associated protein 2-3)
- LCE1C (late cornified envelope 1C)
- QTGAL (queuosine-tRNA galactosyltransferase)
- KRTAP2-4 (keratin associated protein 2-4)
- GRIN2B (glutamate ionotropic receptor NMDA type subunit 2B)
- LILRB3 (leukocyte immunoglobulin like receptor B3)
- LILRA6 (leukocyte immunoglobulin like receptor A6)
- GLDC (glycine decarboxylase)
- IMPA2 (inositol monophosphatase 2)
- ANKRD11 (ankyrin repeat domain 11)
- CNBD1 (cyclic nucleotide binding domain containing 1)
- NOMO2 (NODAL modulator 2)
- HEATR4 (HEAT repeat containing 4)
- GOLGA8S (golgin A8 family member S)
- ABCC6P1 (ATP binding cassette subfamily C member 6 pseudogene 1)
- GUSBP9 (GUSB pseudogene 9)
- KLRC2 (killer cell lectin like receptor C2)

Set: HS274T
